Set: male reproductive organ cancer
Species: Homo sapiens
Database: Harmonizome dataset DISEASES Experimental Gene-Disease Association Evidence Scores
Description: A reproductive organ cancer that is manifested in the male genital system. This includes organs such as the penis and scrotum. (Human Disease Ontology, DOID_3856)
Set type: disease
Association: gene-disease associations by integrating evidence from experimental studies
Measurement: genetic association by data aggregation from genome-wide association and other genetic association studies

Genes (121):
- ASCL2 (achaete-scute family bHLH transcription factor 2)
- KITLG (KIT ligand)
- NKX3-1 (NK3 homeobox 1)
- MSMB (microseminoprotein beta)
- TERT (telomerase reverse transcriptase)
- ITGA6 (integrin subunit alpha 6)
- CLDN11 (claudin 11)
- KLK3 (kallikrein related peptidase 3)
- RGS17 (regulator of G protein signaling 17)
- ZGPAT (zinc finger CCCH-type and G-patch domain containing)
- LILRA3 (leukocyte immunoglobulin like receptor A3)
- VAMP8 (vesicle associated membrane protein 8)
- PDLIM5 (PDZ and LIM domain 5)
- VPS53 (VPS53 subunit of GARP complex)
- SPRY4 (sprouty RTK signaling antagonist 4)
- FERMT2 (FERM domain containing kindlin 2)
- TET2 (tet methylcytosine dioxygenase 2)
- RAD23B (RAD23 nucleotide excision repair protein B)
- BAK1 (BCL2 antagonist/killer 1)
- ZNF652 (zinc finger protein 652)
- SIDT1 (SID1 transmembrane family member 1)
- AFM (afamin)
- SHBG (sex hormone binding globulin)
- RFX6 (regulatory factor X6)
- ERICH4 (glutamate rich 4)
- TUBA1C (tubulin alpha 1c)
- DMRT1 (doublesex and mab-3 related transcription factor 1)
- MMP7 (matrix metallopeptidase 7)
- TBX3 (T-box transcription factor 3)
- MDM4 (MDM4 regulator of p53)
- PPP1R14A (protein phosphatase 1 regulatory inhibitor subunit 14A)
- RBM19 (RNA binding motif protein 19)
- EBF2 (EBF transcription factor 2)
- CLPTM1L (CLPTM1 like)
- POU5F1B (POU class 5 homeobox 1B)
- SHROOM2 (shroom family member 2)
- RAD51B (RAD51 paralog B)
- EEFSEC (eukaryotic elongation factor, selenocysteine-tRNA specific)
- WDR11 (WD repeat domain 11)
- TRIM8 (tripartite motif containing 8)
- ATF7IP (activating transcription factor 7 interacting protein)
- SLC22A3 (solute carrier family 22 member 3)
- ATP1B2 (ATPase Na+/K+ transporting subunit beta 2)
- HNF1B (HNF1 homeobox B)
- NUDT11 (nudix hydrolase 11)
- FLJ40194 (uncharacterized FLJ40194)
- MYEOV (myeloma overexpressed)
- SLC22A1 (solute carrier family 22 member 1)
- KLF5 (KLF transcription factor 5)
- MLPH (melanophilin)
- NOTCH4 (notch receptor 4)
- FARP2 (FERM, ARH/RhoGEF and pleckstrin domain protein 2)
- ARMC2 (armadillo repeat containing 2)
- EHBP1 (EH domain binding protein 1)
- REEP3 (receptor accessory protein 3)
- AR (androgen receptor)
- FAM9A (family with sequence similarity 9 member A)
- KCNN3 (potassium calcium-activated channel subfamily N member 3)
- MAGED1 (MAGE family member D1)
- ZBTB38 (zinc finger and BTB domain containing 38)
- LMTK2 (lemur tail kinase 2)
- VGLL3 (vestigial like family member 3)
- THADA (THADA armadillo repeat containing)
- GSPT2 (G1 to S phase transition 2)
- GRHL1 (grainyhead like transcription factor 1)
- FGF10 (fibroblast growth factor 10)
- RBBP8NL (RBBP8 N-terminal like)
- ITGA4 (integrin subunit alpha 4)
- LDAH (lipid droplet associated hydrolase)
- FOXP4 (forkhead box P4)
- CEP152 (centrosomal protein 152)
- KLK15 (kallikrein related peptidase 15)
- CHMP2B (charged multivesicular body protein 2B)
- CTBP2 (C-terminal binding protein 2)
- CENPE (centromere protein E)
- KRT8 (keratin 8)
- IRX4 (iroquois homeobox 4)
- OTX1 (orthodenticle homeobox 1)
- PKIA (cAMP-dependent protein kinase inhibitor alpha)
- UPF2 (UPF2 regulator of nonsense mediated mRNA decay)
- CRACD (capping protein inhibiting regulator of actin dynamics)
- PCDH11X (protocadherin 11 X-linked)
- SYK (spleen associated tyrosine kinase)
- BAIAP2L1 (BAR/IMD domain containing adaptor protein 2 like 1)
- RNASE9 (ribonuclease A family member 9 (inactive))
- SLC25A31 (solute carrier family 25 member 31)
- ASB14 (ankyrin repeat and SOCS box containing 14)
- EYS (EGF-like photoreceptor maintenance factor)
- EVC (EvC ciliary complex subunit 1)
- AKAP9 (A-kinase anchoring protein 9)
- ANK2 (ankyrin 2)
- JAZF1 (JAZF zinc finger 1)
- AMIGO2 (adhesion molecule with Ig like domain 2)
- UCK2 (uridine-cytidine kinase 2)
- CTNND2 (catenin delta 2)
- TSEN2 (tRNA splicing endonuclease subunit 2)
- ADD2 (adducin 2)
- TNRC6B (trinucleotide repeat containing adaptor 6B)
- CHL1 (cell adhesion molecule L1 like)
- CD200R1L (CD200 receptor 1 like)
- CLVS2 (clavesin 2)
- INSC (INSC spindle orientation adaptor protein)
- CNTN6 (contactin 6)
- TMTC2 (transmembrane O-mannosyltransferase targeting cadherins 2)
- HNRNPA1P4 (heterogeneous nuclear ribonucleoprotein A1 pseudogene 4)
- ABLIM1 (actin binding LIM protein 1)
- TNC (tenascin C)
- CCDC178 (coiled-coil domain containing 178)
- PLCL1 (phospholipase C like 1 (inactive))
- ACOXL (acyl-CoA oxidase like)
- LACC1 (laccase domain multifunctional purine nucleosidase 1)
- ZNF280B (zinc finger protein 280B)
- ANXA13 (annexin A13)
- SETBP1 (SET binding protein 1)
- SPATA16 (spermatogenesis associated 16)
- C16orf78 (chromosome 16 open reading frame 78)
- POM121L12 (POM121 transmembrane nucleoporin like 12)
- KIF13A (kinesin family member 13A)
- FAM124A (family with sequence similarity 124 member A)
- BIK (BCL2 interacting killer)
- FYCO1 (FYVE and coiled-coil domain autophagy adaptor 1)
